# regulation of macroautophagy

Organism: Canis lupus familiaris
Source: Gene Ontology annotations
Aspect: biological process
Evidence codes: IEA electronic annotation

Any process that modulates the frequency, rate or extent of macroautophagy.

Genes annotated directly: involved in, IEA (10):
- ATG14 (autophagy related 14)
- ATP13A2 (ATPase cation transporting 13A2)
- GBA1 (glucosylceramidase beta 1)
- HDAC6 (histone deacetylase 6)
- PIK3R4 (phosphoinositide-3-kinase regulatory subunit 4)
- PRKAA2 (protein kinase AMP-activated catalytic subunit alpha 2)
- PSMD14 (proteasome 26S subunit, non-ATPase 14)
- TSC2 (TSC complex subunit 2)
- UBQLN1 (ubiquilin 1)
- ULK1 (unc-51 like autophagy activating kinase 1)

Further genes annotated to more specific terms (77):
TBC1D25, FBXL4, PHF23, RUFY4, NUPR1, SNX7, FBXO7, CTTN, CLEC16A, SLC25A4, SNX18, TMEM39A, ZDHHC19, PIP4K2A, TECPR1, EGFR, PRKN, CDC37, USP36, ADRB2, CLN3, CDK5RAP3, FYCO1, IL4, SMCR8,
MTOR, PPTC7, HUWE1, HK2, LRRK2, PINK1, VPS13C, ATG2A, MTM1, SESN3, HSPB8, TBK1, SESN2, SCFD1, QSOX1, USP30, ATP5IF1, DELE1, PAFAH1B2, RALB, LARP1, RUBCN, ATG12, FKBP8, FBXW7,
RNF31, SESN1, LZTS1, GSK3A, CHEK2, CALCOCO2, WDR24, ATG5, BAG3, LRSAM1, C9orf72, SNX4, AMBRA1, UBQLN4, TSPO, FEZ2, GNAI3, IKBKG, PIP4K2B, HTT, PARL, WIPI1, CERS1, DDRGK1, OPTN,
TRIM32, ATM

Identifier: GO:0016241
Synonyms: regulation of starvation-induced autophagy
Parent terms: is a regulation of autophagy
Regulates: regulates macroautophagy
Child terms with annotated genes: positive regulation of macroautophagy (49); negative regulation of macroautophagy (23); regulation of reticulophagy (2); regulation of autophagosome maturation (14); regulation of mitophagy (23); regulation of xenophagy (3); regulation of lipophagy (2); regulation of aggrephagy (5)
